# AGMAT

Organism: Homo sapiens
Source: miEAA, NPInter mature

microRNAs (3):
- hsa-miR-1271-5p
- hsa-miR-182-3p
- hsa-miR-96-3p
